Organism: Mus musculus (genes given as human orthologs)
Source: Harmonizome dataset MPO Gene-Phenotype Associations
Set type: phenotype
Association: gene-phenotype associations from phenotyping studies of knockout mice
Measurement: association by various assays depending on phenotype

Genes (2176):
A2M, AAAS, AATF, ABCA1, ABCA12, ABCA2, ABCB11, ABCC10, ABCC4, ABCC9, ABCG1, ABCG5, ABHD5, ABI1, ABL1, ABL2, ACACA, ACACB, ACADVL, ACAN, ACAP3, ACD, ACE, ACHE, ACOT11,
ACOT13, ACOX1, ACP1, ACP2, ACSL3, ACSL4, ACSS1, ACTA1, ACTB, ACTC1, ACTG1, ACTN4, ACVR1, ACVR2A, ACVR2B, ACVRL1, ADA, ADAM10, ADAM17, ADAM22, ADAMTS1, ADAMTS2, ADAMTS6, ADAR, ADCY3,
ADCY8, ADCYAP1, ADCYAP1R1, ADD1, ADGRA2, ADGRF5, ADGRG6, ADH1C, ADH5, ADH7, ADIPOQ, ADIPOR1, ADIPOR2, ADK, ADORA2A, ADRA1B, ADRA2B, ADRB2, ADRB3, ADRM1, AEBP1, AEBP2, AFDN, AFF1, AFF2,
AFF4, AFG3L2, AFM, AGA, AGAP1, AGER, AGL, AGO2, AGPAT2, AGR2, AGRN, AGRP, AGT, AGTPBP1, AGTR1, AGTR2, AHCYL1, AHI1, AHNAK, AHR, AHSG, AIFM1, AIP, AIRE, AIRN,
AK7, AKAP13, AKAP6, AKAP9, AKR1A1, AKR1B1, AKT1, AKT2, ALAS1, ALDH1A2, ALDH1A3, ALDH5A1, ALG13, ALKBH1, ALMS1, ALOXE3, ALPG, ALPI, ALPL, ALS2, ALX1, ALX3, ALX4, AMACR, AMBN,
AMELY, AMER1, AMOT, ANGPTL2, ANGPTL4, ANGPTL6, ANK1, ANK2, ANKH, ANKRD11, ANKRD17, ANKRD26, ANKS1B, ANKS6, ANO1, ANO6, ANP32B, ANTXR1, ANXA1, ANXA2, ANXA7, AP1G1, AP2B1, AP3B1, AP3D1,
AP3S2, APAF1, APBA1, APBA2, APC, APC2, APEX1, APEX2, APH1A, APLN, APLNR, APLP1, APLP2, APOB, APOBEC2, APOC3, APOE, APP, APRT, AQP1, AQP11, AQP2, AQP3, AQP5, AQP7,
AR, ARAF, ARAP3, ARC, ARCN1, ARF4, ARFGEF2, ARHGAP1, ARHGAP35, ARHGAP5, ARHGEF4, ARID1A, ARID3A, ARID3B, ARID4A, ARID5B, ARIH2, ARL3, ARL4D, ARL6IP5, ARNT, ARPC2, ARPC3, ARRDC3, ARSB,
ARX, ASCL1, ASIP, ASL, ASNS, ASPA, ASPH, ASPM, ASS1, ASXL1, ASXL2, ATAD1, ATAD2B, ATAD3A, ATCAY, ATE1, ATF2, ATF4, ATF5, ATG16L1, ATG7, ATM, ATMIN, ATN1, ATOX1,
ATP11A, ATP12A, ATP1A3, ATP2A2, ATP2B2, ATP2C1, ATP5F1A, ATP6V0A4, ATP7A, ATP7B, ATP8A1, ATP8A2, ATP8B1, ATR, ATRN, ATRX, ATXN1, ATXN1L, ATXN2, ATXN7, AURKA, AURKB, AVPR2, AXIN1, AXIN2,
AZGP1, AZIN1, B3GALT2, B3GNT2, B3GNT5, B3GNT6, B4GALT1, B4GALT5, B9D1, BACE1, BAD, BAG3, BAMBI, BAP1, BARHL2, BARX1, BARX2, BASP1, BAX, BAZ1B, BBIP1, BBS1, BBS12, BBS2, BBS4,
BBS5, BBX, BCAM, BCAR1, BCAT2, BCKDK, BCL11B, BCL2, BCL6, BCLAF1, BCO1, BCOR, BCR, BCS1L, BDNF, BECN1, BGLAP, BGN, BHD, BHLHA15, BHLHE22, BHMT, BICC1, BICRAL, BIRC6,
BLM, BLMH, BLOC1S3, BLOC1S6, BMAL1, BMP1, BMP2, BMP4, BMP5, BMP6, BMP7, BMP8B, BMPER, BMPR1A, BMPR2, BNC2, BNIP3L, BPNT2, BPTF, BRAF, BRCA1, BRCA2, BRD1, BRD2, BRD4,
BRK1, BRPF1, BRS3, BRWD3, BSCL2, BSG, BSND, BSX, BTAF1, BTD, BTK, BTRC, BUB1, BUB1B, C1GALT1, C1GALT1C1, C1QBP, C3, C3AR1, C8orf44-SGK3, CA2, CA5A, CA8, CACNA1A, CACNA1B,
CACNA1D, CACNA1E, CACNA1G, CACNA1H, CACNA1S, CACNA2D2, CACNB4, CACNG2, CADM1, CADPS2, CALD1, CALR, CAMK4, CAMKK2, CAND2, CANX, CAPN3, CAPN5, CAPN6, CAPN7, CAPRIN1, CARM1, CARTPT, CASK, CASP3,
CASP8, CASP9, CASQ1, CASR, CAV1, CAVIN3, CBFA2T2, CBL, CBS, CBX2, CBX5, CBX6, CBX7, CBY1, CC2D1A, CC2D2A, CCDC134, CCDC39, CCDC40, CCDC57, CCDC80, CCDC88A, CCKAR, CCKBR, CCL13,
CCL25, CCM2, CCN2, CCN3, CCNB2, CCND1, CCNF, CCR10, CCR2, CD14, CD151, CD200, CD2AP, CD36, CD74, CDC20, CDC25A, CDC42, CDH2, CDH23, CDH5, CDK2, CDK2AP1, CDK4, CDK5RAP2,
CDK6, CDKAL1, CDKN1A, CDKN1B, CDKN1C, CDKN2C, CDO1, CDON, CDX2, CEACAM1, CEBPA, CEBPB, CECR2, CELF1, CELF4, CELSR1, CELSR3, CENPA, CENPB, CENPC, CENPU, CEP19, CEP290, CER1, CERK,
CERS1, CERS3, CERS6, CERT1, CFC1, CFL1, CFL2, CFLAR, CFTR, CGA, CHAD, CHAT, CHD1, CHD2, CHD7, CHGA, CHL1, CHM, CHMP5, CHN1, CHRD, CHRM2, CHRM3, CHRM4, CHRNA3,
CHRNA9, CHRNE, CHRNG, CHST11, CHST14, CHTF18, CHTOP, CHUK, CIAPIN1, CIC, CIDEB, CIDEC, CINP, CIROZ, CIRSR, CISD2, CIT, CITED1, CITED2, CKAP5, CKS1B, CLCF1, CLCN1, CLCN3, CLCN5,
CLCN7, CLDN1, CLDN7, CLEC16A, CLIC4, CLIP2, CLK1, CLOCK, CLP1, CLPP, CLPS, CLSTN3, CMKLR2, CNBP, CNGA2, CNGB1, CNIH1, CNOT3, CNP, CNPY3, CNR1, CNTN1, CNTNAP1, CNTNAP2, COL10A1,
COL11A1, COL11A2, COL12A1, COL13A1, COL17A1, COL19A1, COL1A1, COL1A2, COL27A1, COL2A1, COL3A1, COL4A1, COL4A3, COL4A4, COL4A5, COL5A2, COL5A3, COL6A3, COL7A1, COLQ, COMMD1, COMMD3-BMI1, COMP, COPS3, COPS5,
COPS8, COQ7, COQ9, CORIN, COX4I2, COX6A1, CPAP, CPE, CPLANE1, CPLX1, CPT1C, CRAMP1, CRB2, CRBN, CREB1, CREB3L1, CREB3L2, CREBBP, CRH, CRHBP, CRHR2, CRK, CRKL, CRLF3, CRTAP,
CRTC1, CRTC3, CSE1L, CSF1, CSF1R, CSF2, CSGALNACT1, CSHL1, CSK, CSMD1, CSNK1D, CSNK2A1, CSNK2B, CSPG4, CSRNP1, CSRP3, CST6, CTBP1, CTBP2, CTC1, CTF1, CTH, CTNNA2, CTNNB1, CTNNBIP1,
CTSA, CTSC, CTSD, CTSF, CTSK, CTSV, CTTN, CUBN, CUL1, CUL3, CUL4B, CUL7, CUL9, CUX1, CXCL14, CXCR2, CXCR4, CYB5R4, CYBB, CYCS, CYLD, CYP11A1, CYP11B1, CYP11B2, CYP19A1,
CYP1A1, CYP20A1, CYP24A1, CYP26A1, CYP27B1, CYP4A11, CYP51A1, CYP7A1, CYS1, DAAM1, DAAM2, DAB1, DAB2, DACT1, DACT3, DAD1, DAG1, DAGLA, DAND5, DAP3, DAW1, DAXX, DAZAP1, DBH, DBI,
DBN1, DBNL, DCHS1, DCLRE1B, DCN, DCR, DCTN5, DCX, DDB2, DDC, DDIT3, DDO, DDR1, DDR2, DDX11, DDX17, DDX52, DEDD, DEGS1, DERL1, DERL2, DGAT1, DGAT2, DGKD, DHCR24,
DHCR7, DHRS3, DIAPH1, DIAPH3, DICER1, DIO1, DIO2, DIO3, DISP1, DKC1, DKK1, DKK2, DLC1, DLD, DLG1, DLG2, DLG4, DLG5, DLK1, DLL1, DLL3, DLL4, DLX1, DLX2, DLX5,
DLX6, DMBX1, DMD, DMP1, DMTF1, DMXL2, DNAAF2, DNAAF3, DNAAF4, DNAH11, DNAH5, DNAI1, DNAJA1, DNAJB6, DNAJC19, DNAJC24, DNAJC3, DNAJC5, DNAJC6, DNASE1L2, DNM1L, DNM2, DNM3OS, DNMT1, DNMT3A,
DNMT3B, DOCK1, DOCK7, DOK1, DOT1L, DPCD, DPH1, DPH3, DPP4, DPPA4, DPT, DRC1, DRD1, DRD2, DRD3, DRG2, DSC1, DSE, DSG1, DSG3, DSG4, DSP, DSPP, DST, DUOX2,
DUSP1, DUSP16, DUSP3, DUSP6, DYM, DYNC1H1, DYNC2H1, DYNC2LI1, DYRK1A, DZIP1, E2F1, E2F3, E2F4, E4F1, EBF1, EBF2, EBP, ECE1, ECSIT, EDA, EDAR, EDARADD, EDN1, EDN2, EDNRA,
EDNRB, EED, EEF1A2, EEF2, EFEMP1, EFNA5, EFNB1, EFNB2, EGFR, EGLN1, EGR1, EGR2, EHD1, EHMT1, EHMT2, EIF2AK3, EIF2AK4, EIF2B5, EIF3C, EIF3M, EIF4E2, EIF4EBP1, EIF4G2, EIF4H, EIF6,
ELAVL1, ELF3, ELF5, ELK4, ELMOD1, ELOVL1, ELOVL4, ELP1, EN1, ENAH, ENAM, ENG, ENO1, ENPP1, ENPP2, ENTPD5, EP300, EPAS1, EPB41L5, EPC1, EPCAM, EPG5, EPHA1, EPHB4, EPM2A,
EPM2AIP1, EPS8L1, ERBB3, ERCC1, ERCC2, ERCC4, ERCC5, ERCC6, EREG, ERF, ERG, ERI1, ERN1, ERP44, ERRFI1, ERVFRD-1, ESAM, ESR1, ESR2, ESRRA, ESRRB, ESRRG, ESX1, ESYT3, ETHE1,
ETS1, ETS2, ETV1, ETV2, ETV5, ETV6, EVC, EVX2, EWSR1, EXOC3L2, EXOC4, EXT1, EYA1, EYA3, EYA4, EZH2, EZR, F2, F2R, F3, FABP2, FABP5, FADD, FADS2, FAH,
FAM117B, FAM20A, FAM20B, FAM20C, FANCA, FANCD2, FANCL, FARSA, FAS, FAT1, FAT4, FBLN1, FBLN5, FBN1, FBN2, FBXL20, FBXL5, FBXO11, FBXW7, FBXW8, FCGBP, FCGR2B, FDFT1, FECH, FEN1,
FENDRR, FERMT1, FES, FEZ1, FEZF1, FEZF2, FFAR2, FFAR3, FFAR4, FGF10, FGF14, FGF16, FGF18, FGF21, FGF23, FGF3, FGF6, FGF8, FGF9, FGFR1, FGFR2, FGFR3, FGFR4, FGFRL1, FGG,
FGL1, FHL1, FHOD3, FIG4, FIGN, FKBP4, FKBP8, FKRP, FKTN, FLG, FLI1, FLNA, FLNB, FLNC, FLRT3, FLT3, FLT4, FLVCR1, FMR1, FN1, FOLR1, FOS, FOSB, FOSL1, FOSL2,
FOXA1, FOXA2, FOXB1, FOXC1, FOXC2, FOXD1, FOXE1, FOXF2, FOXG1, FOXH1, FOXI3, FOXJ1, FOXK1, FOXL1, FOXL2, FOXN1, FOXO1, FOXP2, FOXP3, FOXQ1, FOXS1, FRAS1, FREM1, FREM2, FRS2,
FSHR, FST, FTO, FUOM, FURIN, FUS, FUT8, FUZ, FXN, FXR1, FXYD4, FZD2, FZD4, FZD9, FZR1, G0S2, G3BP1, G6PC1, G6PC3, G6PD, GAA, GAB1, GABBR1, GABBR2, GABPA,
GABRA1, GABRB3, GABRG2, GAD1, GAD2, GADD45GIP1, GAL, GALC, GALNT3, GALP, GAMT, GAN, GAP43, GARS1, GAS1, GATA1, GATA2, GATA3, GATA4, GATA6, GATAD2A, GATM, GBA1, GBP3, GBX2,
GCG, GCGR, GCK, GCLC, GCM1, GDF1, GDF11, GDF15, GDF3, GDF5, GDF6, GFAP, GFI1, GFRA2, GFY, GGA1, GGA2, GGA3, GGT1, GHR, GHRH, GHRHR, GHSR, GIGYF2, GIMAP1-GIMAP5,
GIMAP6, GIPC1, GIT1, GJA1, GJB1, GJB2, GJB5, GJC1, GLB1, GLCE, GLDC, GLG1, GLI2, GLI3, GLIS3, GLMN, GLP1R, GLRA1, GLRB, GLRX3, GNA11, GNA13, GNAI2, GNAL, GNAO1,
GNAQ, GNAS, GNAZ, GNB5, GNE, GNG3, GNL3, GNPAT, GNPNAT1, GNPTAB, GNRH1, GNRHR, GOLM1, GPAM, GPBAR1, GPC3, GPD2, GPER1, GPI, GPM6A, GPR12, GPR132, GPR15, GPR21, GPR22,
GPR26, GPR37, GPR39, GPR50, GPR85, GPRC6A, GPSM1, GPX1, GPX4, GRB10, GRB14, GRB2, GRHL1, GRHL2, GRHL3, GRIA1, GRIA2, GRIA3, GRIA4, GRID1, GRID2, GRIK1, GRIK2, GRIN1, GRIN2B,
GRIN2D, GRIN3B, GRIP1, GRK2, GRM1, GRM5, GRM8, GSC, GSK3A, GSK3B, GSTP1, GSTZ1, GSX1, GSX2, GTF2I, GTF2IRD1, GUCY1B1, GUCY2C, GUSB, H19, H2AX, H2BC11, H3-3A, H6PD, HADH,
HADHA, HADHB, HAGLR, HAMP, HAND1, HAND2, HAP1, HAPLN1, HAS2, HAT1, HAVCR2, HAX1, HBEGF, HBZ, HCN2, HCN4, HCRT, HDAC1, HDAC2, HDAC4, HDAC6, HDAC8, HDC, HECTD1, HELLS,
HELT, HEMK2, HERC1, HERC2, HERC3, HES1, HES7, HESX1, HEXA, HEXB, HEY2, HFE, HGF, HGS, HHAT, HHEX, HHIP, HIC1, HIF1A, HIF1AN, HINT1, HIP1, HIPK2, HIRA, HK1,
HK2, HLA-DMA, HLA-DOA, HLA-DQB1, HLX, HMGA1, HMGA2, HMGB1, HMGCL, HMGN3, HMOX1, HMX1, HMX2, HMX3, HNF1A, HNF1B, HNF4A, HNF4G, HNRNPD, HNRNPU, HOXA1, HOXA10, HOXA13, HOXA2, HOXA3,
HOXA5, HOXA9, HOXB1, HOXB2, HOXB4, HOXB8, HOXC10, HOXC13, HOXC8, HOXC9, HOXD13, HP1BP3, HPN, HPRT1, HPS1, HPS4, HPS5, HPS6, HR, HRAS, HRC, HRH1, HRH3, HS2ST1, HS3ST1,
HS6ST1, HSD11B1, HSD17B12, HSD17B2, HSD17B4, HSD17B7, HSD3B7, HSF1, HSP90B1, HSPA4L, HSPA5, HSPD1, HSPG2, HTR1B, HTR2B, HTR2C, HTR3A, HTR4, HTR6, HTRA2, HTT, HUS1, HUWE1, HYAL2, HYDIN,
IAPP, IBSP, ICAM1, ICMT, ID1, ID2, ID4, IDS, IDUA, IFRD1, IFT122, IFT140, IFT172, IFT20, IFT25, IFT27, IFT38, IFT57, IFT74, IFT80, IFT88, IGF1, IGF1R, IGF2, IGF2BP1,
IGF2R, IGFALS, IGFBP3, IGFBP4, IGHMBP2, IHH, IKBKE, IKBKG, IKZF1, IKZF2, IL10, IL11RA, IL15, IL17RE, IL18, IL1R1, IL1RN, IL2, IL22, IL2RA, IL2RB, IL4R, IL5, IL6, IL6ST,
ILF3, ILK, IMMP2L, ING1, INHA, INHBA, INPP4A, INPP5D, INPP5E, INPP5K, INPPL1, INS, INSIG1, INSM1, INSR, INVS, IP6K1, IPMK, IRAK3, IRF6, IRS1, IRS2, IRS4, IRX5, ISL1,
ISL2, ITGA11, ITGA5, ITGA6, ITGA9, ITGAV, ITGB1, ITGB1BP1, ITGB4, ITGB8, ITPA, ITPK1, ITPKB, ITPR1, ITPR3, ITSN1, JAG1, JAG2, JAK1, JAK2, JAM3, JARID2, JMJD6, JUN, JUND,
JUP, KALRN, KAT14, KAT2A, KAT6A, KAT6B, KAT7, KCNA1, KCNA2, KCNA3, KCNAB2, KCNH2, KCNJ1, KCNJ10, KCNJ11, KCNJ12, KCNJ16, KCNJ2, KCNJ6, KCNK5, KCNMA1, KCNN2, KCNQ1, KCNQ1OT1, KCNQ2,
KCNQ3, KDF1, KDM2B, KDM3A, KDM4B, KDM4D, KDM5A, KDM6A, KDM8, KDR, KEAP1, KHDRBS1, KIAA0586, KIAA1549L, KIDINS220, KIF11, KIF14, KIF19, KIF1A, KIF20B, KIF26A, KIF27, KIF3A, KIF3B, KIF5B,
KIF7, KIFAP3, KIRREL1, KISS1, KISS1R, KIT, KITLG, KL, KLB, KLC1, KLF15, KLF2, KLF3, KLF4, KLF6, KLF7, KLF8, KLHDC2, KLK4, KMT2A, KMT2B, KMT2C, KMT2E, KPTN, KRAS,
KRT1, KRT10, KRT16, KRT2, KRT25, KRT4, KRT5, KRT6B, KRT7, KRT8, KSR2, KY, L1CAM, L3MBTL2, LACTB2, LAMA1, LAMA2, LAMA3, LAMA4, LAMA5, LAMB2, LAMB3, LAMC1, LAMC2, LAMP2,
LAMTOR2, LARGE1, LARP7, LASP1, LATS1, LATS2, LBR, LCLAT1, LDB1, LDB3, LDHA, LDLR, LEF1, LEFTY1, LEFTY2, LEP, LEPR, LEPROT, LFNG, LGALS1, LGALS12, LGI1, LGI4, LGMN, LGR4,
LGR5, LHCGR, LHX1, LHX2, LHX3, LHX8, LIAS, LIF, LIFR, LIG1, LIG3, LIG4, LIMS1, LIN28A, LIN28B, LIN7C, LIN9, LIPA, LIPE, LIPI, LLGL2, LMF1, LMNA, LMNB1, LMO2,
LMO4, LMO7, LMX1A, LOC102724788, LORICRIN, LPAR1, LPAR4, LPIN1, LPL, LRIG1, LRIG2, LRIG3, LRP1, LRP2, LRP4, LRP5, LRP6, LRPPRC, LRRC7, LRRK1, LRRN3, LRTOMT, LSAMP, LSR, LTA,
LTB, LTBP1, LTBP3, LTN1, LUM, LUZP1, LYST, MAB21L2, MACROD2, MAD2L1, MAD2L2, MAEA, MAF, MAFA, MAFG, MAGEL2, MAGOH, MAML1, MAN2B1, MAP1B, MAP2, MAP2K1, MAP2K2, MAP2K5, MAP3K11,
MAP3K3, MAP3K4, MAP3K7, MAP3K8, MAP4K4, MAPK1, MAPK13, MAPK14, MAPK6, MAPK7, MAPK8, MAPK8IP2, MAPKAPK2, MAPKBP1, MAPT, MARCHF9, MARCKS, MARK2, MARK3, MARK4, MARVELD2, MASP1, MATN3, MAX, MB,
MBD4, MBD5, MBOAT4, MBOAT7, MC1R, MC2R, MC3R, MC4R, MCHR1, MCM2, MCM4, MCM9, MCOLN1, MCOLN3, MCPH1, MCU, MDC1, MDFI, MDGA2, MDM2, MDM4, ME1, MECOM, MECP2, MED1,
MED12, MED22, MED23, MED24, MED30, MED31, MEF2C, MEFV, MEG3, MEGF8, MEN1, MEOX2, MEP1B, MESP1, MESP2, MEST, MET, METAP2, METTL24, MEX3C, MFN1, MFN2, MFSD2A, MGAT1, MGAT2,
MGAT4A, MGP, MGRN1, MIA3, MIB1, MIB2, MIDN, MIER1, MIGA2, MIR140, MIR205, MIR378A, MIR96, MITF, MIXL1, MKKS, MKS1, MLLT3, MLST8, MMP14, MMP16, MMP19, MMP2, MMP20, MMP21,
MMP7, MMP9, MMUT, MN1, MNS1, MNT, MNX1, MOCS1, MOGAT2, MORF4L1, MPI, MPV17, MPZL3, MRAP2, MRO, MSGN1, MSI2, MSTN, MSX1, MSX2, MT-CO1, MTA1, MTA2, MTARC2, MTCH2,
MTERF2, MTERF3, MTERF4, MTF2, MTFMT, MTHFD1, MTHFD1L, MTHFD2, MTHFR, MTM1, MTMR2, MTOR, MTRR, MTTP, MTUS1, MUC2, MUC5B, MUSK, MXRA7, MYB, MYBL1, MYBPC3, MYC, MYCBP2, MYCN,
MYH1, MYH10, MYH11, MYH4, MYH9, MYL1, MYL11, MYL2, MYL7, MYO10, MYO5A, MYO6, MYO7A, MYOCD, MYOF, MYOZ1, MYSM1, NABP2, NACA, NACAD, NAGLU, NAGS, NASP, NAV2, NBEA,
NBN, NCAM1, NCF1, NCKAP1L, NCOA1, NCOA2, NCOA3, NCOA6, NCOR1, NCOR2, NCSTN, NDC1, NDFIP1, NDRG1, NDST1, NDUFA13, NDUFS3, NDUFS4, NDUFS6, NEB, NEDD4, NEGR1, NEIL1, NEK1, NEK7,
NEK8, NELL1, NES, NEU1, NEURL2, NEUROD1, NEUROD2, NEUROD4, NEUROG2, NEUROG3, NF1, NF2, NFAT5, NFATC3, NFE2, NFE2L1, NFE2L2, NFIA, NFIB, NFIC, NFIL3, NFIX, NFKB1, NFKB2, NFKBIA,
NFXL1, NGF, NGFR, NHERF4, NHLH2, NINJ1, NIPBL, NKD1, NKX1-1, NKX2-1, NKX2-2, NKX2-3, NKX2-5, NKX3-2, NLGN3, NLK, NLRC3, NLRP3, NLRP6, NLRX1, NME1, NME5, NME7, NMNAT2, NMU,
NMUR2, NOA1, NOCT, NOD2, NODAL, NOG, NOS1, NOS1AP, NOS2, NOS3, NOTCH1, NOTCH2, NOTCH3, NOVA1, NOX3, NOX4, NPAS3, NPB, NPBWR1, NPC1, NPC1L1, NPC2, NPEPPS, NPHP3, NPHS2,
NPM1, NPPC, NPR2, NPR3, NPRL3, NPTN, NPY, NPY1R, NPY2R, NPY4R, NPY5R, NPY6RP, NQO1, NR0B2, NR1D1, NR1H4, NR1I3, NR2C2, NR2E1, NR2F2, NR3C2, NR4A3, NR5A1, NR5A2, NR6A1,
NRARP, NRAS, NRCAM, NRDC, NRG1, NRG2, NRIP1, NRN1, NRP1, NRP2, NRXN2, NSDHL, NSUN2, NTF3, NTRK1, NTRK2, NTRK3, NTS, NTSR1, NUAK1, NUAK2, NUMB, NUP133, NUP50, NUP98,
NUSAP1, NXN, NXNL2, OAT, OCA2, OCLN, ODAD2, ODAD3, OMA1, ONECUT1, OPA1, OPA3, OPRM1, OR8A1, ORAI1, OSMR, OSR2, OSTM1, OTC, OTP, OTUD7B, OTULIN, OTX1, OTX2, OVOL1,
OVOL2, OXR1, P2RX6, P2RX7, P4HA1, PA2G4, PACS2, PADI4, PAFAH1B1, PAH, PAK1IP1, PAK2, PAK4, PALB2, PAM, PANK1, PANK2, PAPPA, PAPPA2, PAPSS2, PARD3, PARK7, PARL, PARP1, PARVA,
PARVB, PASK, PATZ1, PAX1, PAX3, PAX4, PAX5, PAX6, PAX7, PAX8, PAX9, PAXIP1, PBX1, PBX3, PC, PCDH10, PCDH15, PCDH18, PCGF2, PCK1, PCLO, PCMT1, PCNA, PCSK1, PCSK1N,
PCSK5, PCSK6, PDCD10, PDCD2, PDE10A, PDE3B, PDE4D, PDE6B, PDGFA, PDGFB, PDGFC, PDGFRA, PDGFRB, PDHA1, PDIA3, PDLIM7, PDPK1, PDPN, PDS5A, PDS5B, PDSS2, PDX1, PDXK, PDYN, PEA15,
PEG10, PEG3, PELO, PEPD, PER1, PER2, PEX1, PEX11A, PEX11B, PEX13, PEX2, PEX5, PEX7, PFAS, PFDN1, PFN1, PGAP1, PGAP3, PGF, PGLYRP1, PGLYRP2, PGLYRP3, PGLYRP4, PHB1, PHB2,
PHC1, PHEX, PHF2, PHGDH, PHIP, PHLDA2, PHOSPHO1, PHOX2A, PHYH, PI4K2A, PIAS1, PIAS2, PICALM, PIGA, PIK3C2A, PIK3C3, PIK3CA, PIK3CB, PIK3CG, PIKFYVE, PIN1, PINK1, PINX1, PIP4K2B, PIP5K1C,
PIR, PISD, PITPNA, PITX1, PITX2, PITX3, PKD1, PKD1L1, PKD2, PKDCC, PKHD1, PKNOX1, PKP3, PLA2G1B, PLA2G4A, PLA2G6, PLAC1, PLAG1, PLAGL1, PLAGL2, PLAU, PLCB1, PLCB4, PLCD1, PLCG1,
PLD4, PLEC, PLEKHA1, PLG, PLIN1, PLIN2, PLK2, PLK4, PLOD3, PLP1, PLPP3, PLPPR4, PLSCR3, PLVAP, PLXNA2, PLXND1, PMCH, PMM2, PMP22, PNLIP, PNLIPRP2, PNN, PNPLA2, PNPLA6, PNPLA8,
PNRC2, POFUT1, POGLUT1, POLB, POLDIP2, POLG, POLH, POLR2A, POMC, POMGNT1, POMK, POMT2, PON3, POPDC2, POR, PORCN, POSTN, POU1F1, POU2AF1, POU2F1, POU3F1, POU3F2, POU4F3, PPARA, PPARD,
PPARG, PPARGC1A, PPARGC1B, PPIB, PPM1D, PPM1L, PPP1R13B, PPP1R13L, PPP1R15B, PPP1R3A, PPP1R3B, PPP1R8, PPP1R9B, PPP2CA, PPP3CA, PPP3CB, PPP3R1, PPP5C, PRCP, PRDM1, PRDM16, PRDM4, PRDX3, PREP, PREX1,
PREX2, PRF1, PRICKLE1, PRKAB1, PRKAB2, PRKACA, PRKAR1A, PRKAR2B, PRKCD, PRKCE, PRKCH, PRKCI, PRKDC, PRKG2, PRKN, PRKRA, PRLH, PRLHR, PRLR, RETREG3, RIGI, SACK1G, SF3B2, STEEP1, TLE5,
WHRN

Set: growth/size/body phenotype
Link: http://www.informatics.jax.org/searches/Phat.cgi?id=MP:0005378
